Thyroid Hormone Plasma Membrane Transport Defect
Homo sapiens, Harmonizome dataset DisGeNET Gene-Disease Associations

Link: https://www.disgenet.org/browser/0/1/0/C1861101
Set type: disease
Association: gene-disease associations curated from genetic association studies
Measurement: genetic association by data aggregation from genome-wide association and other genetic association studies

Genes (7):
- VPS45 (vacuolar protein sorting 45 homolog)
- PMS2 (PMS1 homolog 2, mismatch repair system component)
- MRC1 (mannose receptor C-type 1)
- TMCO1 (transmembrane and coiled-coil domains 1)
- LPL (lipoprotein lipase)
- SOX18 (SRY-box transcription factor 18)
- FBXL4 (F-box and leucine rich repeat protein 4)
